protein polyglutamylation
Gallus gallus, Gene Ontology annotations

The addition of one or more alpha-linked glutamyl units to the gamma carboxyl group of peptidyl-glutamic acid.

Identifier: GO:0018095
Parent terms: is a peptidyl-glutamic acid modification
Aspect: biological process
Evidence codes: ISS sequence or structural similarity

Genes annotated directly (2):
- CFAP20 (cilia and flagella associated protein 20): involved in, ISS
- CEP41 (centrosomal protein 41): involved in, ISS
